# Liver (part 5 of 6)

Organism: Homo sapiens
Source: Enrichr library Jensen TISSUES
Set type: genes or proteins expressed in a tissue or cell type
Resource: http://tissues.jensenlab.org/

Genes, continued:
PTRH1, MYLK3, MRPL18, SOX18, KRTAP4-2, SERPINA1, ARL6IP4, GTSF1, PCDH9, NME4, OXLD1, TAPT1, UFD1, TAF11, PRPF39, ECM2, UBR7, NOMO2, UBR5, TTC36, RPS21, TFDP1, FBXL5, POPDC1, FAM76B,
MTOR, STIM1, CGB8, GJA5, TCHHL1, ACTB, ZAP70, TENT5D, PPP1R36, ARHGEF4, ALG5, SLC35E2A, ADAM17, RUSF1, IFT46, TSC2, KCNK2, CXCL12, CNTN1, STARD5, CALM1, TOX4, ATP5PD, HOMER3, ALG14,
PHPT1, IL17RE, NPY, IL1RAP, DRC2, SLC4A11, JMY, EHD2, C1QL1, PLPP6, KATNBL1, GRB10, SLFNL1, MYO3B, CTDSPL2, SPATA24, DSC3, KLHL42, SLC22A9, RSL24D1, UPK3B, SKI, SRSF12, DNAJC11, SUN2,
PPEF2, RICTOR, SEPTIN10, LOC100653515, ADM2, CTTN, HNRNPH1, MIER3, CCDC63, CD34, RTL10, TUBGCP2, SLAMF6, ALDH7A1, PREX2, RETREG3, BDNF, PRR25, RCCD1, E7EMW9, ZNF567, UAP1L1, YPEL4, CCDC116, GCC1,
CDKN2B, CEP97, TMEM131, MTMR9, SAR1B, CLPTM1, SLC25A38, CANT1, PIAS4, GAD2, ZNF329, S1PR4, LRRC10B, POMP, HOXA5, GLO1, DCK, RAB5B, GIMAP4, DMBT1, SLC25A1, SCAND1, DDX19B, PRKCSH, EIF3H,
POLR2B, ASB1, GIT2, ATF1, LHX1, TCN1, MOB3B, DEFB133, FAM187B, SLC22A5, SBF1, INMT, PVALB, SLC4A2, ELF3, SIRT2, TSN, GNL3L, BPIFB3, GINS1, CREB3L2, CTSA, COPS4, TRIM8, DRC8,
AMT, GLUD2, FSTL5, ORMDL3, MYO18A, ALLC, GABRR2, CENPT, RECK, EVL, PFKM, HAAO, DPYSL4, CIMAP1D, KRTCAP3, KRTAP13-2, POC5, ABTB2, PGGT1B, CDC37, KLHL4, TNF, OTOP2, ATP13A2, ZNF844,
PSMA5, RAB11FIP1, DNAJC17, NANS, ILKAP, PARP15, GPR153, TEX264, GUCY1B1, TSPAN2, OVCH1, TTC29, RSU1, IRX2, FOXP4, FBXL22, NUF2, SPATA33, ASXL1, DENND2D, SPINK9, MICALL2, UBXN2B, GRP, TNFRSF13B,
SNRNP27, FBXO30, TCP10L, SHISA3, RNF166, CHTOP, MOGAT2, NRK, G5E958, CNPY2, GATB, TG, ZNF559, PAGE1, HRAS, SLC13A2, CRELD1, MAGEB1, PUS7L, TDO2, MTTP, FIP1L1, HABP4, PKD2L2, MRPL44,
C5orf15, POLR3K, NCAPD2, CABP1, POTEB, PROCR, FGD5, MAPK6, PNLIPRP1, SOST, OXA1L, ARID3C, STON2, DPP8, NRBF2, TPMT, CHL1, KREMEN1, FAM193A, SYP, TUBGCP6, SETD1B, SAMHD1, SOCS2, METTL21C,
UNC13D, BTG1, STOML1, CAMLG, MEOX1, ZSWIM2, CD58, GPR63, SCLY, DOK7, AMN1, PALLD, OR1S2, NES, MTHFR, CLK1, UNK, LIG4, BTK, TFE3, KRTAP27-1, HARS2, C14orf93, ADRA1A, PFDN6,
RIC3, PLIN1, CNPY4, PDZD9, KRTAP15-1, ZBTB9, PGD, CDKL3, GALNT8, CCSAP, SEC22C, PITRM1, FBXW10B, QKI, SHANK1, SPHKAP, RRAD, NTRK3, CCAR1, RSPO3, AJAP1, EP400, EXOG, NNAT, SLC35G2,
WBP2NL, XXYLT1, ULBP2, LTA4H, SLC18B1, HIF3A, AGTR1, KLHDC7B, PPP1R13B, ANKRD20A1, NR2C1, LYZ, MRPL28, YBX3, DVL1, OGA, RPL9, PYCR1, HSPA8, TFEC, STX6, ANGPTL2, NWD2, XIRP2, IL36RN,
HGSNAT, ZNF730, AMOT, TMEM242, VAMP3, NAIF1, CXorf58, SMTN, CRP, RB1, USP10, GCNT7, MVB12B, CSNK1E, VKORC1, SLC6A1, PPP2R2A, TEX30, GBP1, KIAA2013, SLC12A7, PRR15, ADCY9, CATSPERQ, HOXA6,
C12orf76, NFATC1, SARDH, ZP1, GHDC, EIF1AX, CCDC117, ABCC10, ANKRD30B, RAB32, CRYM, ZSCAN2, PIN1, ATF7IP2, RNF183, FSAF1, PLAAT2, LMO7, DNMT3A, MAPK12, HIGD1C, ZNF599, ZNF846, FRK, MAPKAPK2,
TMEM138, CPA5, RNF208, MED10, TMEM86A, UBQLN1, MAP3K5, TRIM5, BRIP1, KAT5, USF3, NONO, LCOR, PRAG1, HEY2, PATZ1, SASS6, DELE1, FADD, FKBP1B, SH3BGR, TERF2IP, RTEL1-TNFRSF6B, LGALS4, WDR5,
MAST4, LDAH, ERMARD, FGD6, ITFG2, ADCY7, VTI1A, PRDX2, SYTL2, FAM149A, KLF13, BMPR1B, SLBP, PSG11, ACADL, SLC39A3, ZNF138, CAPN3, RGS1, ZNF726, RNF150, CFAP20DC, GP9, IL27RA, CARD9,
TICAM2, ANKRD34A, CNTRL, ZMYM1, BID, BMX, CPB2, ZNF121, MPPED2, HIF1A, POGLUT1, SAT2, TSLIG3A, ZNF219, RPS6KL1, AMIGO1, GAPDHS, GALNT6, KCNJ8, SNRNP48, APOL5, ARHGAP20, TRIT1, PSMB9, SUGP2,
FOXP3, IFRD1, TTI2, SH2D5, CMIP, SPMIP7, TAAR5, TSC22D3, ERI3, Q6ZRL6, PLA2R1, CARD10, B1B108, ADAMTS2, FAM156A, IER3, PNMA8A, CAVIN3, H3C14, H0Y812, GBX2, RNF144A, FUNDC2, SYPL1, ABCA6,
CCSER2, STRAP, GAA, PKP1, NPS, IFT140, ELOVL5, NANOS1, C16orf89, CPXM2, ITGB4, CUTC, GNAI1, CYP2C18, G3BP1, ADIG, FOXC1, KPNA2, SNRPB2, MGLL, CRYBG2, UTP14A, FOXN2, DHFR, RBMXL3,
GPATCH8, CASP9, XPO5, MAP3K19, Q8NAS8, LIPI, AC115618, AGPAT4, CA2, HENMT1, STRN4, TIPE3, CTXN2, TREM2, NBPF12, TMEM163, PAF1, DTX2, NKX2-1, GPR157, LRPAP1, IFITM1, YWHAG, ABCF1, SSBP1,
ATP6AP1, PIK3CD-AS1, OSBPL11, ATP6AP1L, SLC30A9, FBLN7, SFTPB, RASGEF1B, BCDIN3D, ZNF777, UBL3, NINJ1, KDM5C, PPM1E, MCIDAS, TXNDC11, HSPE1, RPGRIP1L, FLJ22184, ARL3, SELENOF, RBM39, GSK3A, TMIGD2, ACAA2,
CREB3L4, PPIAL4G, KCND2, ABCC1, MYO9B, AKR1C1, FAAP100, RANBP3L, CPLX4, GM2A, SOX9, PSME1, NALCN, CDH19, MOGS, MICALL1, HOXB2, REM2, GPATCH1, DEFB115, BTBD3, VMA12, TBC1D14, MARCHF6, DPH5,
FAM221A, FAM13A, EML4, PLXNA3, CTCF, FANCF, DAP3, RILPL2, CHMP3, MRGBP, DCLK1, ORC1, PTBP2, SERPIND1, CWC22, BRI3BP, FOXN4, SEPSECS, YRDC, BECN1, ASTN2, PCLAF, SLC35D2, PRIM1, SRCAP,
CFH, NR1H2, NVL, KSR1, ARHGEF16, WDR17, RPL10L, UGT2B28, CDADC1, ANKS4B, ATP5F1EP2, PTK2B, MPHOSPH9, DLG2, KCTD14, ADRA1B, TIRAP, LRFN4, SCARA3, RFK, SERPINA7, ELOF1, ZYG11B, MYH11, GRIA3,
AVEN, SFTPA2, ZNF90, RBM17, TMEM11, ZNF185, PEX11B, AGMAT, PTPN2, WNT4, MDM2, DHDDS, DBNDD2, SEPTIN5, PAIP1, MS4A5, CD44, IL16, TP53AIP1, RANBP1, CTSE, NSMCE2, ESPNL, PTGER1, AK3,
YME1L1, SLC38A10, XRCC1, TRO, WDR46, IQGAP3, B3GAT3, SLC35E1, MRPL41, AMER1, UBE2W, TMC8, ESPN, SLC25A44, LANCL1, IFNLR1, ZNF823, LINC03124, SNX33, NCAPG, SNX32, METTL14, PTS, SPATA12, MCMBP,
WDSUB1, SLC22A16, KIF1B, PRSS36, MIMS1, SPMIP5, KLF3, MEN1, TMLHE, FAM13B, CRABP1, TEFM, GGNBP2, CBLIF, COG3, DUSP19, FBF1, STX5, USP11, KRTAP9-1, EXOC5, TNFRSF4, CD3G, RTCA, DNAAF1,
DTHD1, UBE2I, HEATR6, CHCHD3, C2CD4B, TF, PSAPL1, IRAG2, MOB3C, PRDM6, RUMY3, PPEF1, KRT8, EEA1, SPTBN1, KCNS3, HBZ, CLIP2, CHAC2, ANKRD20A2P, SP8, ACAD10, UBE2J1, PTPN1, PLGLB2,
CST8, E7EQU4, ZFP36L1, DMRTA2, FBXO32, GARIN6, FAM178B, UCP1, PECR, NDUFB10, NUDT12, PAICS, TFAP4, TBCCD1, FARP1, SLC47A2, ABCA9, C11orf71, RPL4, PDZK1IP1, CHRNA4, TOP6BL, LYSMD3, CIRSR, LARP1,
SDCBP2, SEPTIN3, GIPR, STBD1, DENND6B, MELTF, HNF4G, NLN, EN2, NDUFV3, RALGPS1, PHF24, SNTB2, AVPR1B, MYG1, SSC5D, CADM2, CREBZF, MTSS1, CMTM6, EPHA2, PTAFR, PACSIN2, NKAIN4, NOX1,
LRRC14, TP53INP2, H3C11, CYP2C19, SOX17, CHCHD4, TAF9B, LMBRD1, TBL1XR1, TRMT1L, PABIR1, C3AR1, H2BC5, ZBTB11, LCAT, SEC14L3, ABCA8, RGS7, PPIE, NCOA1, IARS2, RPA3, ABCA2, NUAK1, EFCAB5,
IFT88, FGF10, ATAD3C, CCNA2, CAMK2D, POLR2G, ZBED8, MAPK8IP1, DTX4, TMEM63B, OVOL2, ICAM2, KRT35, ADH4, CILP2, SNX31, CKAP2L, ZNF546, ITGB3, C2orf68, UTP20, SOD3, FMO3, CENPK, AFTPH,
PIWIL3, SVEP1, TUBA1A, TMPRSS11F, GMFG, FXYD2, COPZ2, SMYD3, KDM6A, BMP10, ARID4A, ANKDD1A, TAOK1, SHFL, SLC2A4, PABPC1, SPP2, ARMCX5, PRR7, GARIN5B, SIX4, FABP1, DIP2B, ATP5PF, SOD2,
DDAH1, KPNB1, ZNF639, SPRY3, IDH3A, FOXD4, VASH2, IL5RA, CCDC149, MORF4L2, ZNF248, TPCN1, NALF2, PRICKLE3, CDC14A, POU5F1B, GATA3, ZNF517, TAGLN2, FAM3A, ANGPTL8, SLC23A1, PRELID3B, NDC1, ZNF790,
TLE4, RFNG, TXN2, TIMM29, KCNV1, BPNT2, NXF5, MYT1, GARIN4, ZFAT, TNFRSF10D, ALAS1, CPSF7, CTAG1B, FBXO6, QDPR, PSG5, DENND3, THOC5, PRR4, DCTD, NDUFAF7, PIGK, HAMP, PNLIPRP3,
OLIG2, ZNF404, TMEM139, TCHP, EEF1AKMT3, DET1, HIC1, GOT2, RGL3, HSPB2, LTBR, TDP2, OTUD5, ZDHHC3, NDUFA2, ZNF92, OR10G7, RPS27L, IL34, ENOX1, UBE2A, NPR1, PKD1L1, B2M, MRPL4,
IGFALS, F2RL1, PLS1, ACOX3, SRI, RPL32, KY, DNAJB5, NUTM2A, SLC26A7, GLT1D1, SLC32A1, WDR33, E7EMT2, CNST, OCA2, CNGA1, CAPS, HNF1A, ZNF484, NBPF11, PROCA1, IFT22, DLL1, ADARB1,
SVIP, TBX5, SLC2A5, NOD1, ZC3H12A, TRADD, SNHG32, LRGUK, IL2, TPPP, CNN2, C5orf58, CLK3, TPGS1, ARFGAP1, TGFB1I1, CD2BP2, ADAM15, RCAN2, PRAMEF16, CDKN1A, PDE6D, NFKBIZ, MAP3K7CL, GATA2,
PKN3, GPBP1L1, RSPH6A, PDCD11, XPO6, TARS2, SHROOM2, INTS6, ZNF501, KLHL32, PPP1R1B, ZBTB45, AP1B1, PCDHB8, ATP6AP2, ELAVL2, COL11A2, DHX40, DGCR2, TMEM208, TDRP, OR2M4, GSTT1, CYP39A1, BEND5,
CUL7, CIB1, CYP3A43, CXCL3, TFCP2L1, KRT34, UQCC5, TNN, TSPAN7, TCERG1L, ENC1, PLCE1, CASP14, BOD1, PLPP7, FAM76A, PIN4, BCL2L12, HDGF, C3, PSIP1, TCF3, SDR42E2, GPATCH2, UBXN7,
BLMH, TANGO2, PSD3, MINDY2, LHX2, SCN3A, HIVEP2, SEC63, ACBD3, CEACAM19, ISG15, SMAD4, IL12RB2, SIAH1, ARHGAP5, VNN3P, ICE1, CDK2, ASB12, EAPP, PRSS38, WDR41, TTC38, KMT5A, MUC19,
SNURF, PCYOX1, ADGRE2, BORA, NINL, DNAJC15, HEATR1, SCGN, OSTF1, RGS9BP, C2orf72, EHBP1, CPAMD8, TDRD5, DRG2, MUC15, IDH3B, ASGR1, MREG, KRT80, SMN1, ROBO3, VSIG8, H2BC15, SLC25A36,
HLX, MTA1, PISD, KRAS, CYGB, THAP3, PAM, TBCE, ANKRD44, ATG4A, SLC2A8, TAF7L, GTF3C3, ST6GALNAC3, SECTM1, GPR3, MATN2, EHD1, YIF1B, STXBP1, RTN3, CDON, MC5R, LCNL1, MGMT,
CASS4, ZNF606, SH3D19, B3GALT1, MMP25, ZNF347, ZCRB1, ALPG, ZNF230, KIAA0319, SCYL2, SHARPIN, ANK3, TNS1, CCDC184, CDH13, WIZ, MBD6, KATNAL2, CPOX, ADAMDEC1, PTPN20, RSF1, TENT5C, PEAK1,
CHST1, APOBEC3D, RAB11FIP4, TAF9, N4BP2L1, NDUFB7, SLC7A8, ACYP1, SNF8, SMOC2, SLC17A3, PTPRD, CSRP2, IFT52, BRCA2, GPR65, FAM32A, FBXO34, COLGALT2, REEP5, PHGDH, PAOX, ENDOD1, MOAP1, ABLIM3,
MZT2B, NUCLEOLIN, AAGAB, CFC1, PTH1R, STARD13, KGD4, POTEM, EPM2A, RGS18, NLRP3, LRWD1, PRPH, FPR2, DDX53, CAB39L, TLN1, SLC26A9, KLHDC3, PRDM15, RPUSD2, PCF11, NKIRAS1, RNGTT, GABPA,
IMPA1, PYROXD2, RGMA, DEUP1, NCAPD3, IFT70A, HK3, OLFM2, ZNF428, H2AC19, S100B, YWHAH, FASTKD5, CASC3, UGDH, KRT36, ICMT, BTBD9, EPN1, DNAAF10, MS4A14, PTPRU, SMS, CCER1, PICALM,
TDRD10, TM2D2, UTP4, ANXA3, HSPB7, ARIH1, ALB, DSG2, ATP23, SLITRK1, BAG3, PIWIL1, GCHFR, RBBP4, CRAT, TSHZ3, CIITA, TMPRSS11D, GPRC5A, LGALS1, STYXL2, OLAH, RNF168, SPATA6, TSPY4,
MITD1, CCDC134, CCT3, ZMAT3, PHLDB1, SAE1, LENG9, PBX2, TMEM74, ZNF816, AGO3, UBXN6, TIGD7, C1orf174, ABHD11, BLOC1S1, PHB2, KCNH3, CHPT1, LGALS3, SOCS6, RNF146, CMA1, IGFBP4, TCEA2,
PDLIM3, ATP1A1-AS1, TMEM222, DYM, MSTO1, MAP3K1, RAB11FIP2, VPS33B, ACSBG2, AIDA, H2BC14, PSMA8, SREK1IP1, DCAF17, MPRIP, ZDHHC6, RNF13, MOB1A, DZIP3, UBAP2, TBXA2R, LYSET, CDK16, TSR1, DTX1,
TMEM117, ZNF106, CBFA2T3, ARRDC3, PPHLN1, ROCK2, SAMM50, FAM222B, MND1, NXF1, LCMT2, ZNF148, GSC2, DNAJA3, EIF3K, SEC61B, TMEM45B, EEF1A1, DEGS1, SLC4A7, CEP192, STXBP5, CYSTM1, ZFP28, MAP2K1,
MSMO1, ONECUT2, TMEM47, CDR2L, TLCD3A, SLFN13, ALDH18A1, EIF2D, SPIN2A, FRG1, KHNYN, PPP2R3B, DUSP18, PI4KB, CD81, MED12, NSL1, RBM20, USPL1, MAGEB18, FTO, ZNF562, CXCL1, ZNF418, NMT2,
TCEAL2, MAP3K20, COL20A1, TNNC1, CNGA2, CFAP46, MTMR6, THOC2, NECAB3, TSLIG1, PGA4, SAMD4A, CNOT6L, DKK1, HOOK2, PSTPIP2, TRIM28, ICOSLG, EPHX2, SOS1, LRRC41, GRHPR, DKFZP666M039, ZNF195, CGGBP1,
FRS2, CDKAL1, SNIP1, PLEKHG7, GALNT2, TSPAN14, SYT7, THY1, RAB2B, TRAPPC6B, TSC22D4, CRYBA2, ARL14EP, STK40, NSUN3, KLK5, LINC01565, DBX1, TTLL2, DAXX, EPS15, PPP4R1L, RBIS, ROS1, ARF6,
MCOLN3, PROK1, CEP135, NDN, RMND5A, TTLL9, NOL12, HIKESHI, BTNL2, GPATCH3, HEPACAM, C1orf35, CNTLN, VAC14, PDCD5, KRT10-AS1, RASIP1, FRMD4B, PRRC2B, CCDC66, EFHB, OGN, FSCN2, CEBPB, ENSA,
PLCXD3, UCHL5, UBOX5, ZDHHC7, NUDT7, KNTC1, CDC73, MAP4K5, DEMA1, MSANTD3, HIC2, MLF2, SDR42E1, PKN1, AIRIM, CSNK1G2, GPD1, CWC25, HES1, ATXN3L, SPTB, PRKAG3, GSR, GPM6A, DPT,
ANKRD18A, MKI67, SLC46A1, NME7, PPP4R1, ADAM19, HOMER2, ARMC8, SP140L, CALCOCO1, RPL19, ATP5MC3, RRBP1, CCS, C19orf48P, CRK, LARP4, KAT7, EXOC3, CHD7, UTP18, TMEM218, TUBA3D, DEPDC1B, ZNF114,
PARP6, ARL1, SIVA1, DRAP1, CORO7-PAM16, PTPRH, FRG2, PPP2R5E, RHBDL2, UBE4A, ITPR3, NUP62CL, EEF1B2, CBLN3, TNKS2, NRXN2, NAA38, ARIH2, DYNC1I2, MEGF9, CHRAC1, ULK1, PKD1L1-AS1, TESK1, PHAF1,
EARS2, BBS5, SDSL, C20orf144, GFOD1, ITGA2B, UBD, LRRC42, SDC4, ABCA5, METAP1, GABRA6, C8orf76, ETAA1, LUC7L3, PRMT6, KCTD13, MLX, RGS14, NFYB, ARFIP1, MAP3K13, CEP85L, SLC31A2, COPE,
SPTA1, NKIRAS2, PFKFB2, DEFB114, CORO1C, SLC15A4, THRB, CABLES2, ADGRE3, QSOX2, DCAF15, CCDC81, LRRC72, APOF, SHLD1, LDHAL6A, CD101, VGLL3, WDR38, PDCD10, LRP5L, SLN, CNOT4, SREBF1, H3-3B,
KCNJ16, GNG12, SERPINA4, PHLDB3, DCTN1, CAPS2, UBE3A, ZFP3, EPHA3, TIMM8B, ABHD13, ZNF296, SMAGP, RELN, KCND3, PARP11, CACUL1, TSTD1, CPLANE2, RPL35, MIF, HERC6, H2AX, ARHGEF33, TMED5,
COX7A1, PEBP1, DENR, STK10, LIMCH1, FRY, MTCH1, COMMD3, PDK2, KLF7, STMN1, BNC2, ATOSB, HEBP1, SLC50A1, HCN4, ZNF266, LAT, ANKRD53, ZDHHC11B, STRBP, DMD, TRIOBP, CASKIN1, MDH1B,
MFGE8, B4GALNT4, GABRB1, ZBED8L, PURA, RAPGEF2, MTCH2, SLAIN2, FKBP11, ZDHHC8, C15orf32, PITPNM1, DPY30, ECM1, SIRT7, C6orf52, PRDM5, BRI3, USP6, GPS1, CCDC122, TOR1AIP1, RO60, DCBLD1, HTR1A,
SLC25A31, FBXL8, CABIN1, DIABLO, SHC1, DNASE1L3, CCN2, ACTR3, TNFRSF1A, ASPM, ACTR3C, SCGB1D2, HCCS, ENO2, NIBAN1, ABCF2, LYSMD4, FBXL4, FAM120A, MIX23, IL6, MAGEA8, GLDC, CLDN8, KCNC1,
CSRP1, ZNF250, NQO2, TMEM63A, CCT6A, TBC1D13, RMDN1, NARS1, COQ2, RPS5, ATOH7, CEACAM21, MBIP, C10orf90, KALRN, HSPA12B, HOXA2, GGA2, DNMT1, CACNA1H, FAM168B, CTHRC1, PID1, GOLT1A, AHSA1,
INSIG1, IKBKG, SAR1A, VIPR1, CYP2S1, TARS3, CCDC70, ZFP69B, IRX1, SALL4, ZBED1, BRD2, KLHL28, ZNF227, MGAT2, MIDEAS, BLOC1S3, IQGAP1, ZMYND10, CLASP2, UBE2D2, PHKA1, USH1G, CELSR3, CAVIN2,
TEAD3, GOSR1, BBS7, ZNF77, FBXL19, ZNF771, MRAS, GORASP2, ROBO4, MRPL19, SPG11, RUSC2, HADHA, NDUFA5, TMEM144, ADORA3, CD14, CD9, TBC1D2B, STX11, APOO, KDM2A, NUDT15, SPPL2A, NUP160,
CD226, BAALC, MARCHF4, TRMT11, POLD1, LEFTY1, RALA, PHOSPHO2, RBFA, BCL7A, STAT5A, FAM227B, MOB4, RAPGEF3, CLIC2, MTARC2, COL6A1, KRTAP9-3, ISM1, SHISA5, PLEK, PIK3CD, LMO4, GYG2, SOX15,
ZNF395, METTL5, TPRXL, SPIN4, PTPA, HIVEP1, SCARF1, UMPS, METTL2B, POLR2D, HP1BP3, IFITM10, PORCN, FSIP1, USP38, S100A8, NXNL1, LRRIQ1, TBC1D3C, SURF1, MYORG, SLC4A9, PLEKHG4, FBXO48, TRIM14,
PTN, KCTD5, DNA2, STIMATE-MUSTN1, AKR1B1, YOD1, ATP5ME, B3GNT3, CYP1A2, YIPF7, CORO1A, H2AC25, ZEB2, MAPK10, PARP16, ELOA2, LOC101060037, RBM22, ASB3, H4C14, LINC02897, MED12L, ACAD8, RAB4BP, E7EN36,
ASCL1, TMEM147, ST3GAL3, PI15, DCHS1, GHITM, WDPCP, PAFAH2, PXMP4, NEU3, ADAD2, HDGFL2, AHSP, SUFU, EEPD1, MYH7, TMEM8B, SCAND3, RNF152, GALNT13, LOXL2, HAVCR2, EPOR, KPNA6, GATM,
CFI, EEF2, ARHGAP24, PLBD1, UCN, BFSP1, EGFLAM, BRD3, PPM1D, HNRNPA2B1, ZRANB3, KBTBD4, RUNDC3A, PRPS1L1, ZWINT, RIMBP3B, ARMCX4, GPR31, DDIT3, NEK3, ACVR1C, SLITRK5, ZBTB34, SLC9A8, RPS23,
F2Z352, LOXHD1, PCDHAC2, C1QTNF4, CDKL5, ENTPD1, HMGCS2, SLC7A1, RXRG, DAZAP2, SYN3, MAP1LC3A, HIPK1, TAC4, DTX3, EXOC3-AS1, ZNF84, DEFB118, BAIAP2L1, ZNF444, TMEM165, PRR12, ARHGEF39, C1orf220, FUCA1,
TCN2, MEGF11, CCDC136, SCAF11, HPX, NELFCD, ZXDC, CACNG7, RCL1, PGLYRP2, GTF2H1, POLA2, NUP43, MRPL12, SMCO4, NFX1, TM4SF5, BRF1, NAPA, STAB1, HDAC11, PTCH1, BAMBI, LILRA4, NLRP10,
ZSCAN12, ANKRD17, ZFHX3, ADARB2, ESPL1, CTSB, SRGAP1, TIMM8A, CNTFR, CUL4B, CSF1R, CXCL11, STAT5B, NAP1L3, AATF, SEC11A, TC2N, CBR1, ST3GAL2, OR10K2, IFT43, CCL3L1, GAB1, CRYGN, RASSF2,
RSKR, MSANTD4, MTG2, LILRB2, TANGO6, TM7SF2, FARSB, RNF40, GLDN, NTAQ1, DSCC1, PAWR, STK31, TBC1D8, SGK1, KIF9, C3orf38, SLC1A4, GAS7, DNAH8, LSG1, TSPAN16, SLC35B2, NAT1, ZNF593,
ARID1A, SERPINI2, GIT1, TIMM17A, CAPN15, A8MW02, DNAJC3, C19orf53, FAM228B, CTIF, ASXL3, TRAPPC4, HPS3, GGACT, PDK4, NKAIN3, ENKUR, IDH2, MARCKS, SLC29A1, TESMIN, BNIP3L, PGAM4, CIMAP3, TPP2,
GTF2E1, BCO2, FBXW8, KRT14, ANKRD55, TIGD4, ERV3-1, ZNF229, RNF38, POLR3H, MS4A1, TMEM234, M1AP, PSMD11, H3BQZ7, TMOD1, TRIM68, ZP4, C8B, WHR1, MOG, SOS2, IL33, LMX1A, TMEM254,
PROX1, DNAJC1, CHIC2, GNPDA1, DLC1, RGS7BP, TLR2, C5orf34, GOLGB1, SLC35D4, USP32, NDST2, ANGPTL4, DYNC1I1, OTUD4, WDR72, SF3B5, ZDHHC11, CHAF1B, SLC25A30, CTAGE4, ENTPD8, C5orf63, CBX2, TPD52L1,
RXFP3, FBH1, ACVR2B, PDC, ATG2B, CBR4, CSF1, TIMM44, ALDOB, NETO2, JUN, TIPRL, NEMF, OPA3, WARS1, TBC1D2, RBMX2, SLC10A4, KLF16, TINF2, PRAF2, CFAP184, ARHGAP32, GJA1, GNRHR2,
IRAK4, IL1R2, NAXD, PPP1R9A, ZNF736, NPAT, SMC3, BCAR3, GRM4, NOMO3, UPB1, PDCD4, RNF215, PTGFRN, RAMP1, PPP2R3A, WDFY4, UNC80, ST13, KCTD6, NRF1, RNF17, UGCG, ZNF746, SETD9,
EVC2, KRT76, VCAN, ZDHHC19, VWA3A, SLC8A1, OARD1, ATXN2L, AMBP, TCAP, CTNND2, ATP8B3, PSMA7, OXR1, SAMD7, CDK5RAP1, MEIS3, NUTM1, INAVA, CFAP107, LTB4R, ZNF813, TNFRSF25, RIMKLA, GALNT3,
ANAPC16, MAD1L1, RASA1, CCDC91, SSTR2, SOAT2, MRI1, PCDH18, ANXA5, RFX3, SLC40A1, GSTK1, BAX, MIA2, HTRA1, DMRT2, CFAP69, ATP11C, GBP2, WDR43, FCN2, AP3M2, POR, SNX7, BEX4,
DDX19A, SCN3B, SMARCA4, GOLGA8N, HLA-DRB1, HAUS4, EFCC1, SYT4, SP140, H2BC21, SECISBP2, YIPF4, DAW1, PTF1A, SLC17A9, MYO1G, AKAP17A, PRKACB, DTNBP1, IPMK, SHOX, ST7L, HAPLN1, PILRB, REXO1L11P,
FAXC, DLD, HOXC5, PRSS57, CCNE1, BCL3, RTN4RL2, NAT16, HS3ST2, SLC34A3, BTNL8, CALML3, PPP1R7, BMP8B, NUDT16L1, PLEKHD1, PLA2G4C, TM4SF1, CCR9, ABRA, ZNF547, HELB, PHEX, LAMB2, ABCG2,
SNRNP200, ZNF511, OLFML3, EIF3L, HOGA1, RHCE, EXO5, RBM19, RARB, RNF207, CPT2, ARHGAP30, PRRT1, GRTP1, CRB3, HDAC10, CCSER1, VAMP5, CFAP144P1, FBXO22, ZNHIT1, PLEKHA5, C1RL, ANKRD18B, RDX,
ZNF490, FXN, MVD, KMO, CCR2, EGR4, SERPINB1, LACTB2, NFIL3, EFNA2, ZNF20, PTDSS2, C9orf163, PPM1G, ZNF117, ITSN1, NEU4, MT-ND4L, POLR3B, CLMP, TBC1D26, ARMC5, LYNX1, TSPAN15, RPH3AL,
ELL2, TRIQK, ZNF75D, LIG1, UBE2F, RXRB, SIRPB1, FASN, SULT4A1, ARL14, SLC25A12, ZNF443, LURAP1, OSTC, TEX26, SUPT20H, PARP12, TXLNB, PABPC4, MYH7B, RHOV, LRRC70, MCTS1, MRPL54, H2BC17,
LONRF1, MAPK9, AP2S1, MTFR1, H3C13, MRC1, FEZ2, APOA5, ZNF672, CLRN1, ZNF662, NEU1, CDH6, BCAM, CHAT, BNIP1, RXRA, PEX26, PRSS55, TMEM219, ARG2, DHH, DNAJC25, DENND1A, CPA1,
RRAGD, KRT37, GREB1L, DAPP1, PLSCR5, FHL1, HIPK3, TRPM1, YY2, COL17A1, ARHGAP29, ZNF85, ASTL, MOV10L1, TMEM140, PLXNA2, EIF2AK2, H2AC21, AKIP1, PANK2, FBXL14, NBR1, CSH1, AKNAD1, STX19,
KLRD1, TSEN15, DNM3, ZCCHC4, CSNK2A1, DOCK8-AS1, CALML6, RPGRIP1, NDRG3, TPRG1, CFAP141, MARF1, SERTAD1, MMP9, DEFB125, TCAIM, EVI2B, TMX4, ACTR3B, MRPL15, DYNC1LI1, HSD11B1, CIB3, ZC3H8, FAT1,
ANXA1, IKZF1, MRPS24, TRAF7, TMEM35B, ZNF197, NUDT1, PIGU, KEL, FKBP9, OSGIN2, DBN1, PYROXD1, CNNM2, KIAA0513, APCDD1, CCT8L2, IER5, RABL3, YK019, QPRT, ZNF398, PLD1, USP47, ARMC9,
NRGN, GSTA4, OR8K1, CTNNA1, LSM3, Q8NAT4, ENTREP1, SGCE, BTF3, MNT, TENT4A, NDFIP1, PLCG2, TMEM68, NPAS4, RAD23B, ZDHHC15, ENKD1, IGF2R, SPIN2B, TXNIP, RBM45, GLB1, ZNF48, TRIM44,
ACTR10, ATP6V1F, B4GALT6, RTF2, RAB38, ATP5MK, KCNQ5, GAPT, TTC23L, PCDHB12, CCNI, PA2G4, SPAST, TBXT, PPT2, NECTIN4, NUDT11, ECI1, CCDC140, SYT17, TRMT13, NCOR2, TADA1, STEAP3, CCDC6,
CHIA, TNFSF18, TRAF2, SERPINA10, EPB41L5, VPS37D, RUBCN, PIGR, VWC2, ZNF638, GGT7, SRARP, LRRC27, ARV1, ANXA2, PGM5, CCNT2, YIPF1, KRT16, IFNGR2, DDX56, LMOD3, SRRD, ACAT2, TAP2,
NPEPPS, KIAA0930, LCN10, TMEM71, PLAAT1, DHX35, ACER2, APOM, UGT2B11, CD47, H2AC18, PCDHB6, SIRAL2, ELANE, HELZ2, UCK1, CHST13, TRAPPC3, DACT2, LECT2, AP1G2, MT1B, TMEM175, FFAR3, TENT5B,
FAM184A, CENPW, PAK2, KRT5, CPNE5, TRHDE, CD300E, DNAJC30, CRBN, ZNF274, VPS28, TAF12, ZNF22, HAUS6, ACO1, ABCB1, DIAPH1, SAG, F2Z313, HTRA2, GRM7, PEX10, SIRPB2, BLACE, DGAT1,
GDF10, DDHD1, NAA10, OTUD7B, ARX, PSMB5, LOC400891, WIPI1, TMEM223, B3GAT2, PLXNA1, GNL1, TTLL10, SH3TC1, TPM2, RNF26, MMAB, LPXN, FCSK, CYB561D1, ACTR5, PPP1CC, TSPYL2, ZNF3, ATF3,
ALDH1L1, LCORL, NAP1L4, ARL15, LSM6, GTF2H3, CCT6B, ITGB1BP1, LBR, FANCM, CHD6, MCTP2, RNF34, DHTKD1, SLCO1B7, ZNF146, SSC4D, ST6GALNAC1, TTC33, PLCB3, ZNF550, MOB2, UQCC3, TMCC3, ADAMTSL3,
ARFIP2, PDLIM2, S100A1, MAP3K12, SLC25A16, TAF7, PLA2G10, MAP10, OSTN, TSNAX, GTF2B, VAT1L, ANKRD12, SFMBT1, GID8, CTNNBIP1, PABIR2, UGT1A4, MT1E, ISY1, MAFG, BLVRB, CAMK2A, SLC5A9, CD1C,
TNRC6B, AQP1, DSG1, CIMIP2B, PEX39, AMY1A, BCKDHA, GCAT, ANP32E, PDZK1, TRIM2, ACER3, NCBP2, CHI3L2, SOX6, CUX1, ZNF611, UQCR11, FAM27B, RPS24, C6orf62, YAE1, KIR3DX1, NPR2, DPYS,
MYB, TOGARAM2, DEK, ENTPD5, SOCS7, COX5B, NDUFAB1, TNNC2, COQ7, OR4X2, TRIM73, PCNX2, PDXDC1, ZNF781, AAR2, MAP1B, RGPD8, WDR62, ARAF, JDP2, ASS1, MUC2, SAMD10, MLKL, HS1BP3,
NYNRIN, ATG9A, AGTRAP, NOM1, USP9X, TMEM167B, SFXN2, SPATC1L, TRPV2, PDP2, KLHL21, ATXN3, MPZL3, TCFL5, ZNF75A, ACTMAP, STARD10, CEP290, TMEM14A, MED26, CHEK2, ACCS, C1orf226, ASPA, EFCAB8,
ARHGAP19, ZNF215, MST1, GBA1, ZNF536, MPDZ, ADRA2B, SCN8A, PDE1C, ME3, TNKS, PGAP3, ESM1, TLE2, GSTA1, THBS3, PROS1, CCDC51, DIP2A, RPP38, NUP35, ASXL2, CMTR1, PSME3, SLC9A9,
ZNF770, GTF2A1, ZBTB20, CABP7, MOCOS, EZH1, KRT28, CLUL1, RAB3C, PYHIN1, EXOC3L4, GPR27, TRIM42, HLA-DPB1, WBP1, MT-ND5, HBG1, GPN1, LYPD2, RBP3, CPVL, ERBB2, GOLGA6L9, C11orf86, TMCO1,
ZNF304, KDF1, ANKRD61, ASIC4, ALDH1L2, SNX15, NEK6, GNMT, SRA1, DVL3, IGSF23, METRN, NOL7, ARC, POM121, EIF6, BHLHE41, STPG4, RRP15, PAPOLG, ANKIB1, BLTP3B, TPH1, RABGAP1, PRG3,
EIF3D, EMP2, ACSL4, KDM8, F8A3, ZNF566, PIGV, SAMD9, HARBI1, SAMD4B, OPRK1, EI24, TOM1L1, KRT7, GALNT14, UCHL1, CAMTA1, UMODL1-AS1, ANO10, GFRA1, PCTP, LINC03122, ARRDC4, SAPCD1, EMD,
PRPSAP2, P2RY10, TAP1, PAGR1, RSRP1, STK17A, SPINT2, BTBD19, PRRX2, FLI1, KDM2B, SH3BP5, CSNK1G1, ASAH1, MYH9, HLF, TNIK, ZNF132, RCOR2, SLC41A3, EXOC6, MYL7, SLC35H1, P2RX2, TMEM134
